# alanine-glyoxylate transaminase activity

Organism: Homo sapiens
Source: miEAA, miRPathDB GO Molecular function mature

microRNAs (1):
hsa-miR-4786-5p
